MCF7
Homo sapiens, Harmonizome dataset COSMIC Cell Line Gene Mutation Profiles

A immortal human breast-derived cell line cell that has the characteristics: Human cell line derived from breast adenocarcinoma. TKG0479 (Deposited from Tohoku Univ.). (Cell Line Ontology, CLO_0050868)

Set type: cell line
Association: gene-cell line associations by mutation of gene in cell line
Measurement: gene mutation by data aggregation

Genes (576):
AARS1, ABCA10, ABCB4, ABI3BP, ACE, ACOT12, ACTG2, ADAMTS16, ADAMTS18, ADAMTS3, ADAMTSL2, ADCY4, ADD1, ADGB, ADGRA3, ADGRB3, ADGRD1, ADGRD2, ADGRE2, ADGRG1, ADGRL4, ADGRV1, AGBL1, AGFG1, AHNAK,
AKAP1, ALDH8A1, ANK3, ANKFN1, ANKIB1, ANKRD31, ANO1, ARHGAP25, ARHGEF18, ARHGEF2, ARHGEF40, ARL13B, ARRDC4, ASB10, ASCC1, ASH1L, ASIC3, ASPM, ATG13, ATG2A, ATP10D, ATP2B3, ATP2B4, ATP9A, BAAT,
BAZ2A, BAZ2B, BBS10, BBS4, BCL2L13, BCL2L15, BCR, BICDL2, BMP7, BNC1, BRPF1, BRWD1, BTBD6, C1QTNF7, C2CD3, C8G, CACNA1E, CADPS, CALCR, CAPN11, CASP12, CASP3, CBX8, CCDC136, CCDC66,
CCKAR, CCNL1, CD177, CD200, CD302, CD3E, CD68, CDC42BPB, CDCP1, CDH22, CDK5RAP2, CEMIP, CEP126, CEP290, CEP70, CERK, CHD1, CHST9, CHSY1, CIB3, CKAP2L, CLCN3, CLDN1, CLEC11A, CLIP1,
CLPB, CNKSR1, CNOT12, CNTN2, CNTN3, CNTN4, CNTNAP2, CNTNAP4, COL15A1, COL9A1, COQ5, CPAMD8, CPB2, CPLX4, CPSF1, CR1L, CSDC2, CSTF1, CSTF2T, CUL7, CYFIP2, CYP11B2, CYP2A7, CYTH1, DAAM2,
DAGLA, DAPK1, DCAF4L2, DCHS2, DDX10, DDX39B, DDX60L, DENND1C, DGKI, DHX16, DHX40, DLEU7, DNAH1, DNAH2, DNAH5, DNAH8, DNASE1L1, DNM2, DOC2A, DOCK8, DPAGT1, DSCAML1, DSG3, DST, DTHD1,
DYSF, ECT2L, EEA1, EFCAB3, EIF4A1, EIF4G1, ELOA3DP, ENDOU, ENTHD1, EP300, EP400, EPB41L1, EPB41L4A, EPHA5, ERBB4, ERCC6, ERCC8, ESPL1, ETAA1, EVC, EXOC6B, EYS, FAM131A, FAM13A, FAM186B,
FAM20A, FAM47A, FAM91A1, FAT3, FBXL16, FCGBP, FIGNL1, FIZ1, FLG2, FLNC, FLT3, FMO5, FN3KRP, FOXD4, FREM1, FREM3, FRG1, FRMPD2, FRMPD3, FRS3, FUZ, FYN, G6PC2, GALNT6, GATA3,
GGT1, GGT2P, GGT5, GH2, GIGYF1, GOLPH3L, GPAT4, GPC6, GPR68, GPR85, GPRC5B, GPT, GRM8, GTF2I, H1-2, H2AC17, H2BC13, H2BC9, HACL2, HAUS4, HDAC9, HEG1, HERC4, HES5, HHLA1,
HLTF, HMCN1, HOXB7, HP, HS3ST3B1, HSF5, HSPG2, HTATIP2, HTR2A, HTT, HVCN1, HYDIN, IFNK, IGSF9, IL6R, INPP5B, INPP5E, IQGAP2, ISL1, ISM1, ITGAE, ITGAM, JAKMIP2, JCAD, KCNAB1,
KCNK13, KDM3A, KHSRP, KIAA0586, KIAA1671, KIF2B, KIF6, KLHL32, KMT2E, KRT2, KYAT3, LAIR1, LAMA3, LARP1, LATS1, LCA5, LCE3E, LCMT2, LGALS3BP, LIAS, LIMK2, LIPF, LMLN, LOXL4, LRP1B,
LRRC14, LRRC37A3, LRRC8A, LRRTM2, LRRTM4, LSR, LYN, LYST, MAP2, MAP3K13, MAP4K3, MAPK6, MATN2, MCF2, MDN1, MELTF, MIPEP, MMP1, MMP16, MMUT, MPRIP, MRPS16, MS4A1, MUC12, MUC16,
MUC17, MUC2, MUC3A, MUC3B, MUSK, MYBBP1A, MYBPC1, MYH2, MYH3, MYH4, MYH9, MYLK, MYO3B, N4BP3, NBEA, NBN, NCAM1, NCBP1, NCBP2L, NCEH1, NCOR2, NCR2, NDST2, NECTIN1, NEDD4,
NELL1, NES, NIFK, NIPBL, NIPSNAP3B, NLRP1, NMRK2, NPAT, NPEPPS, NRCAM, NRROS, NRXN2, NT5C1A, NUCLEOLIN, NUDT3, NUP54, OCRL, ODAD4, OIP5, ONECUT1, OR2B3, OR2D3, OR2V1, OR2Z1, OR4C5,
OR4S2, OR51Q1, OR56A1, OR7A2P, OS9, OSGEPL1, PAK6, PALB2, PAPOLB, PARD3B, PASK, PAX5, PBXIP1, PCBP4, PCDHGA12, PCDHGA7, PCDHGA9, PCLO, PCNX1, PCSK4, PDE4DIP, PDE8B, PDGFRA, PDK4, PEG3,
PER2, PEX14, PGBD5, PHF8, PIGF, PIGG, PIGR, PIK3AP1, PIK3CA, PIWIL4, PKD1L3, PKHD1L1, PKN1, PLA1A, PLD2, PLEKHO1, PLPP4, PLRG1, PLXNB2, POLD1, POLR2G, POP7, POPDC1, PPL, PPP1R12B,
PPP1R14D, PPP1R26, PPP4R4, PPP6R2, PRAMEF17, PRMT9, PROS1, PROX1, PRR3, PRRC2B, PRRC2C, PRSS23, PRSS58, PSMC5, PTPN3, PTPRD, PTPRG, PTPRM, PUS10, PZP, QDPR, QRICH2, RAB3GAP2, RAPGEF4, RASGRP2,
RAVER2, RBM14, RBM39, RFT1, RGMB, RHPN2, RIMKLB, RIMS2, RIPOR2, RNF148, RNF19A, RNF39, RPL10L, S100A10, SALL3, SCIN, SCN8A, SEL1L2, SEL1L3, SEMA5A, SENP5, SERPINA6, SERPINB2, SEZ6L, SF1,
SH2D3A, SH2D4A, SHROOM2, SIPA1L1, SIPA1L3, SLC12A2, SLC25A20, SLC25A27, SLC25A29, SLC26A7, SLC26A8, SLC35B4, SLC39A12, SLC52A2, SLC5A1, SLC5A7, SLC9A5, SLC9C2, SMC2, SMCP, SMURF2, SNIP1, SNX13, SNX21, SPEM1,
SPTLC3, SQSTM1, SRRM1, SRRM2, SSC4D, ST3GAL4, STAB2, SUGT1, SURF6, SUSD2, SVEP1, SYCP2, SYTL4, TACC2, TARS3, TAT, TBC1D15, TBC1D19, TBC1D31, TCEA1, TCF25, TCHHL1, TDRD6, TENM1, TENM2,
TFIP11, TG, THOC3, TLE4, TM9SF3, TMEM132E, TMEM164, TMEM64, TMEM87B, TMPRSS11B, TNIK, TPP1, TRDN, TRIM13, TRIM44, TRPA1, TRPC5, TRPM2, TSLP, TSPYL2, TTC16, TTC39B, TTN, TYK2, UBA3,
UBE2D3, UBOX5, UCK1, UGT1A7, UNC79, UNK, USH1C, USP19, USP32, USP37, VCPIP1, VEPH1, VPS13B, VPS25, VWDE, WASF3, WDFY4, WDR4, WDR64, WDR72, WNK2, XIRP2, XRCC4, ZC3H13, ZCRB1,
ZFAT, ZFC3H1, ZFHX4, ZFP28, ZFP42, ZFPM2, ZFYVE1, ZIM2, ZNF157, ZNF22, ZNF229, ZNF254, ZNF292, ZNF347, ZNF443, ZNF500, ZNF518B, ZNF572, ZNF610, ZNF618, ZNF619, ZNF677, ZNF688, ZNF708, ZNF862,
ZNF99
